Osteosarcoma
Homo sapiens, Orphanet rare diseases and associated genes

Osteosarcoma is a primary malignant tumour of the skeleton characterised by the direct formation of immature bone or osteoid tissue by the tumour cells.

Identifier: ORPHA:668
Parent terms: is a Bone sarcoma; is a Rare disorder potentially indicated for hematopoietic stem cell transplant; is a Pediatric bone cancer

Associated genes (3):
- CHEK2 (checkpoint kinase 2): candidate gene tested, (not yet assessed) PMID:11746983
- RB1 (RB transcriptional corepressor 1): candidate gene tested, PMID:11449317
- TP53 (tumor protein p53): disease-causing germline mutation(s), PMID:2823272 PMID:1349175 PMID:8401536 | disease-causing somatic mutation(s), PMID:8401536 PMID:2823272
